Disease: Myopia 21, Autosomal Dominant
Species: Homo sapiens
Database: Rat Genome Database disease ontology annotations
Identifier: DOID:9003525
Synonyms: MYP21; ZNF644-RELATED CONDITION
Parent terms: is a myopia
Evidence codes: IAGP association of genotype and phenotype

Genes annotated directly (1):
- ZNF644 (zinc finger protein 644): IAGP from ClinVar; IAGP from OMIM; IAGP from ClinVar PMID:25741868
